# regulation of response to food (GO:0032095)

Organism: Homo sapiens
Source: miEAA, GO Annotations indirect mature

microRNAs (1):
- hsa-miR-335-5p
